Disease: intellectual developmental disorder, autosomal recessive 51
Species: Homo sapiens
Database: GenCC gene-disease validity submissions
Identifier: MONDO:0014759

Genes (1):
- HNMT (histamine N-methyltransferase): limited (autosomal recessive, Ambry Genetics); strong (autosomal recessive, Labcorp Genetics (formerly Invitae)) PMID:26206890; strong (autosomal recessive, PanelApp Australia) PMID:26206890 PMID:30744146
